Organism: Danio rerio
Source: Alliance of Genome Resources curated wild-type expression
Aspect: zebrafish anatomy
Further genes annotated only to more specific terms: 526

Genes expressed here (1):
- prnprs3 (prion protein, related sequence 3): (Pharyngula:Prim-15, RNA in situ) PMID:19278297

Structure: neuromere
A metameric segment of the central nervous system.
Identifier: ZFA:0001328
Synonyms: neural segment; neuromeres
Parent terms: is a anatomical entity; is a organism subdivision; part of central nervous system
Child terms with annotated genes: rhombomere (526); spinal neuromere (1)
